Gene list: Small_Intestine-intestinal crypt stem cell of small intestine
Species: Homo sapiens
Database: Harmonizome dataset Tabula Sapiens Gene-Cell Associations
Description: intestinal crypt stem cell of small intestine from small intestine associated with CL_0009017 (Tabula Sapiens)
Set type: cell type
Association: gene-cell type associations by differential expression of gene across cell types
Measurement: gene expression by RNA-seq

Genes (100):
CLDN15, OLFM4, CCL25, KCNK9, DHRS11, MISP, VIL1, SLC12A2, RHPN2, SMPD3, CYP2W1, PLCB3, ASCL2, GUCY2C, PTPRH, HBEGF, OTC, ONECUT2, CYP3A5, EPCAM, MALRD1, F2RL1, KCNJ13, HTR1D, PLEK2,
ACSL5, PIWIL2, GSDMB, MYO1A, HKDC1, HAS3, OASL, TKFC, MYRFL, CDR2L, B3GNT5, SLC6A20, CERS6, SLC28A2, LRRC66, ARL14, GPR35, TMEM253, CGN, ADGRG7, PIGR, REEP6, PRAP1, SLC39A4, GADD45A,
RNF43, CLDN3, ITPKA, EID3, TICAM1, TSPAN8, FUT4, CA9, AXDND1, RAB11FIP1, TMEM45B, CPS1, KCNJ3, AKR1C3, TM4SF20, BTNL8, EPHB2, MUC17, AQP11, PDGFA, NPC1L1, CDH17, ITGA6, DGAT1, BCL2L14,
ST14, CDCA7, BCL2L15, TMEM171, CNDP1, ADCK5, B3GALT5, TOR4A, IFNLR1, ANPEP, CDC50B, TPPP, GCNT3, MST1R, MYO5B, GPA33, FZD5, EPS8L3, GSTA1, PRELID2, PHACTR3, ANO9, TLDC2, TMC5, OAT
